Organism: Homo sapiens
Source: Harmonizome dataset DISEASES Text-mining Gene-Disease Association Evidence Scores
Set type: disease
Association: gene-disease associations from automated text-mining of biomedical literature
Measurement: association by text-mining

Genes (66):
- CD4 (CD4 molecule)
- RLBP1 (retinaldehyde binding protein 1)
- GYPC (glycophorin C (Gerbich blood group))
- RDH5 (retinol dehydrogenase 5)
- SAG (S-antigen visual arrestin)
- RHO (rhodopsin)
- RBP3 (retinol binding protein 3)
- DPYSL5 (dihydropyrimidinase like 5)
- ABHD2 (abhydrolase domain containing 2, acylglycerol lipase)
- SLC5A6 (solute carrier family 5 member 6)
- ACTG1 (actin gamma 1)
- IL10RA (interleukin 10 receptor subunit alpha)
- RIPK1 (receptor interacting serine/threonine kinase 1)
- NPTX2 (neuronal pentraxin 2)
- RRH (retinal pigment epithelium-derived rhodopsin homolog)
- SAP30 (Sin3A associated protein 30)
- SLC9A7 (solute carrier family 9 member A7)
- RND1 (Rho family GTPase 1)
- RHOD (ras homolog family member D)
- HLA-A (major histocompatibility complex, class I, A)
- RDH8 (retinol dehydrogenase 8)
- PRF1 (perforin 1)
- CD27 (CD27 molecule)
- RCVRN (recoverin)
- KCP (kielin cysteine rich BMP regulator)
- RIPK3 (receptor interacting serine/threonine kinase 3)
- SLC6A1 (solute carrier family 6 member 1)
- BAG6 (BAG cochaperone 6)
- HLA-B (major histocompatibility complex, class I, B)
- IL2 (interleukin 2)
- AJAP1 (adherens junctions associated protein 1)
- TNF (tumor necrosis factor)
- FASLG (Fas ligand)
- PGM3 (phosphoglucomutase 3)
- CASP8 (caspase 8)
- KLHL17 (kelch like family member 17)
- SLC9A6 (solute carrier family 9 member A6)
- PANK1 (pantothenate kinase 1)
- SCRT1 (scratch family transcriptional repressor 1)
- DOCK8 (dedicator of cytokinesis 8)
- MFRP (membrane frizzled-related protein)
- PRPF31 (pre-mRNA processing factor 31)
- RPE65 (retinoid isomerohydrolase RPE65)
- GLB1 (galactosidase beta 1)
- RHD (Rh blood group D antigen)
- ALB (albumin)
- PDXK (pyridoxal kinase)
- HVCN1 (hydrogen voltage gated channel 1)
- STYK1 (STY kinase 1)
- OR6B2 (olfactory receptor family 6 subfamily B member 2)
- MKKS (MKKS centrosomal shuttling protein)
- CHMP2A (charged multivesicular body protein 2A)
- ROM1 (retinal outer segment membrane protein 1)
- EEA1 (early endosome antigen 1)
- TNFRSF1A (TNF receptor superfamily member 1A)
- MAVS (mitochondrial antiviral signaling protein)
- NPEPPS (aminopeptidase puromycin sensitive)
- CARTPT (CART prepropeptide)
- ERAS (ES cell expressed Ras)
- AHSG (alpha 2-HS glycoprotein)
- DCLK3 (doublecortin like kinase 3)
- IFNAR1 (interferon alpha and beta receptor subunit 1)
- PSMB4 (proteasome 20S subunit beta 4)
- CXCL10 (C-X-C motif chemokine ligand 10)
- TGFB2 (transforming growth factor beta 2)
- HLA-C (major histocompatibility complex, class I, C)

Gene set: retinitis
